Organism: Homo sapiens
Source: Probes & Drugs

Targets (6):
- CA1 (carbonic anhydrase 1): biochemical pActivity 6.07
- CA12 (carbonic anhydrase 12): biochemical pActivity 7.23
- CA2 (carbonic anhydrase 2): biochemical pActivity 6.76
- CA4 (carbonic anhydrase 4): biochemical pActivity 5.85
- CA9 (carbonic anhydrase 9): biochemical pActivity 6.4
- FTSI: inhibitor; covalent

Compound: PD195107
